GOBP_MONOATOMIC_ANION_TRANSMEMBRANE_TRANSPORT
Mus musculus, MSigDB 2026.2.Mm, GO biological process

monoatomic anion transmembrane transport

Exact source: GO:0098656

Members (157):
Slc12a5 Trpv1 Casr Slc17a6 Glrb Clic6 Mtor Apol8 Slc1a6 Slc4a10 Ano2 Ano9 Best2 Slc6a2 Glra4 Mcoln1 Slc6a1 P2rx5 Slc17a8 Gabrr3 Tmem87a Clcn5 Clca4b Slc4a3 Slc17a7
Grk6 Slc26a5 Chgb Vdac3 Gabra1 Slc5a5 Slc12a7 Slc12a4 Clcnka Gabrb3 Best3 Ucp2 Ttyh3 Ttyh1 Apol7b Ano4 Slc26a7 Slc12a3 Slc5a6 Slc25a27 Slc12a9 Slc4a7 Oca2 Gabrg2 Clca3a2
Slc1a1 Chrm5 Pacc1 Slc26a8 Gabra6 Best1 Slc25a14 Apol7a Slc4a4 Gpr89 Slc12a6 Glra3 Cftr Abcc3 Clca3a1 Lrrc8b Ano1 Slc1a7 Slc1a2 Slc1a3 Gabra4 Slc26a9 Clca4a Clcn7 Ano10
Clcc1 Slc26a3 Apol7c Clcnkb Slc13a1 Ttyh2 Slc12a1 Clca2 Gabrb1 Kcnk2 Clcn3 Gabrp Gabrg1 Apol11b Gabra2 Apol7e Gabre Apol10b Slc12a8 Nmur2 Slc1a4 Slc26a6 Ano8 Clic5 Vdac2
Bsnd Slc12a2 Clcn2 Slc4a8 Slc39a14 Panx1 Gabra3 Tmc4 Clcn6 Ptafr Clcn4 Tcaf1 Slc26a10 Apol10a Lrrc8e Hk1 Ano5 Slc4a1 Slc17a3 Gabrq Gabrb2 Mcoln3 Kcnk1 Apol9b Gabrd
Slc26a1 Lrrc8c Slc26a4 Gabra5 Gabrg3 Aqp6 Slc26a11 Glra2 Clcn1 Clic1 Gabrr2 Lrrc8d Clic4 Gopc Clic3 Pcyox1 Slc4a5 Ano7 Glra1 Slc26a2 Vdac1 Apol9a Clca3b Slc4a2 Lrrc8a
Gabrr1 Clca1 Slc4a9 Slc19a1 Ano6 Mfsd8 Apol11a
